# methylglyoxal synthase activity

Organism: Danio rerio
Source: Gene Ontology annotations
Aspect: molecular function
Evidence codes: IEA electronic annotation; ISS sequence or structural similarity

Catalysis of the reaction: glycerone phosphate = methylglyoxal + phosphate.

Genes annotated directly (2):
- tpi1b (triosephosphate isomerase 1b): enables, IEA; ISS
- tpi1a (triosephosphate isomerase 1a): enables, IEA; ISS

Identifier: GO:0008929
Parent terms: is a carbon-oxygen lyase activity, acting on phosphates
